microRNA set: cell proliferation in midbrain (GO:0033278)
Species: Homo sapiens
Database: miEAA, GO Annotations indirect mature

microRNAs (30):
- hsa-miR-16-5p
- hsa-miR-1238-3p
- hsa-miR-548s
- hsa-miR-6881-3p
- hsa-miR-208b-5p
- hsa-miR-4701-5p
- hsa-miR-4453
- hsa-miR-7-5p
- hsa-miR-132-3p
- hsa-miR-4435
- hsa-miR-7705
- hsa-miR-491-5p
- hsa-miR-208a-5p
- hsa-miR-6780a-3p
- hsa-miR-128-1-5p
- hsa-miR-4538
- hsa-miR-15a-5p
- hsa-miR-588
- hsa-miR-16-1-3p
- hsa-miR-4264
- hsa-miR-124-3p
- hsa-miR-128-3p
- hsa-miR-4529-5p
- hsa-miR-7111-3p
- hsa-miR-181a-5p
- hsa-miR-1251-5p
- hsa-miR-3187-3p
- hsa-miR-199a-5p
- hsa-miR-103a-3p
- hsa-miR-4797-3p
